# establishment of organelle localization

Organism: Mus musculus
Source: miEAA, miRPathDB GO Biological process mature

microRNAs (3):
mmu-miR-222-3p mmu-miR-206-3p mmu-miR-3964
